Organism: Bos taurus
Source: Gene Ontology annotations
Aspect: biological process
Evidence codes: IBA biological aspect of ancestor; IEA electronic annotation; ISS sequence or structural similarity

Genes annotated directly (7):
- A0A3Q1LM71: involved in, IBA; IEA
- A0A3Q1MA59: involved in, IEA; IBA
- PCBD1 (pterin-4 alpha-carbinolamine dehydratase 1): involved in, IEA
- PTS (6-pyruvoyltetrahydropterin synthase): involved in, IEA; IBA
- QDPR (quinoid dihydropteridine reductase): involved in, ISS; IBA
- SPR (sepiapterin reductase): involved in, IEA; IBA
- TXNDC15 (thioredoxin domain containing 15): involved in, IEA

GO term: tetrahydrobiopterin biosynthetic process
The chemical reactions and pathways resulting in the formation of tetrahydrobiopterin, the reduced form of biopterin (2-amino-4-hydroxy-6-(1,2-dihydroxypropyl)-pteridine). It functions as a hydroxylation coenzyme, e.g. in the conversion of phenylalanine to tyrosine.
Identifier: GO:0006729
Synonyms: 5,6,7,8-tetrahydrobiopterin biosynthetic process; tetrahydrobiopterin anabolism; tetrahydrobiopterin biosynthesis; tetrahydrobiopterin formation; tetrahydrobiopterin synthesis
Parent terms: is a diol biosynthetic process; is a pteridine-containing compound biosynthetic process; is a tetrahydrobiopterin metabolic process
